Organism: Homo sapiens
Source: Enrichr library Rare Diseases AutoRIF ARCHS4 Predictions
Set type: genes associated with a disease
Resource: https://amp.pharm.mssm.edu/geneshot/

Genes (200):
HLA-B, ADGRE5, AOAH, PTPRE, IFI30, NFKB1, PILRA, GRAMD1A, ARHGAP45, PARP14, TNIP1, ICAM1, SUSD6, PLAUR, NPL, TNFAIP2, FCGRT, RHOG, TLR2, MYO1F, AQP9, STAT5A, HCLS1, ELF4, MPEG1,
ACSL1, TOM1, VAV1, ADCY7, PLCB2, LCP2, MX2, PSAP, PPP1R18, CTSS, CHST11, CYTH4, PARVG, CD4, PIM3, ARAP1, CD68, GPR132, TGFB1, MMP19, HLA-DRB1, TYMP, TRIM25, ADAM8, MYO1G,
MGAT1, ELL, TNFRSF14, THEMIS2, CSK, PARP12, PPM1M, CD274, STX11, GRN, CTSZ, PLEK, PIK3AP1, GNAI2, PTAFR, ZC3H12A, STAT6, EFHD2, RASSF5, TCIRG1, NADK, EHBP1L1, SIGLEC9, ADORA2A, GPR84,
SIGLEC1, NCF1C, RAPGEF1, STXBP2, GBP2, LILRB3, DHX58, BCL3, CCR1, MOB3C, NCF1, ARHGAP25, OSCAR, CD163, SIRPA, GPSM3, TMEM127, NFKBIE, LITAF, PTPN6, IL17RA, FCER1G, LRRC25, IL10RA, GMIP,
SH3BP1, AP5B1, ITGAX, ITGAM, MAN2B1, VASP, MAPKAPK2, APBB1IP, SMAP2, RPS6KA1, LILRB1, PARP10, AMPD3, C3AR1, ARPC1B, ADGRE2, LGALS9, DOK3, LILRA6, LCP1, APOBR, IRF9, HCK, IL1RN, CYBA,
TYROBP, TLR8, EMILIN2, DOCK2, SLAMF7, HELZ2, HK3, NINJ1, LAPTM5, SECTM1, CYTH1, CCR5, CEBPB, MSC, SBNO2, WIPF1, IRF5, C1QC, ARHGAP27, PLEKHO1, SLC15A3, PIK3R5, VSIR, C5AR1, NLRC5,
FGR, NCF4, ARHGAP4, NOD2, WAS, MYO9B, ZNFX1, CASP4, OGFR, RELB, LILRB4, LYN, TAP1, IL6R, PLEKHO2, FMNL1, SLC43A2, CCRL2, SPI1, FERMT3, TBXAS1, LILRB2, STK40, CYBB, SQOR,
CSF1R, TNFAIP8, TICAM1, EHD1, DOCK8, UNC93B1, ADA2, CD53, IFNGR2, LSP1, PRKCD, ARRB2, RNF19B, TRAF1, IRF1, HLA-E, NFKB2, HLA-A, CSF2RB, TNFRSF1B, NCKAP1L, ARHGAP30, RIN3, NCF1B, NCF2

Gene list: Hypereosinophilic syndrome
